dopaminergic
Homo sapiens, Harmonizome dataset GeneRIF Biological Term Annotations

Set type: biological term
Association: gene-biological term associations from literature-supported statements describing functions of genes
Measurement: association by literature curation

Genes (124):
ACE AIMP2 AKT1 ALDH1A1 ANG ANKK1 APOD APP ATG5 ATOH1 ATXN3 BAG5 BAX BCL2L1 BDNF CDH2 CNR1 COMT CRYAA CTSB CTSD CXCL12 CXCR4 CYP2D6 DBH
DRD1 DRD2 DRD3 DRD4 DRD5 EGF EN2 ERBB2 ERBB4 FADD FBXO7 FGF2 FOS GDNF GFRA1 GPR37 GRIN1 GRM3 GSK3B GSTP1 HERPUD1 HGF HLA-G HPRT1 HRH3
HSPA9 HTR2A HTRA2 IGF1 JUN KCNN1 KCNN2 KCNN3 KCNQ2 LEPR LINGO1 LMX1B LRRK2 MAOB MAPT MECP2 MEF2C MIR133B MIR181A1 MIR326 MMP3 MT3 MTNR1A MTNR1B NFKB1
NKX2-1 NOX1 NR1H2 NR1H3 NR4A2 NRG1 NTF3 OTX2 OXT PARK7 PARP1 PAWR PAX6 PDYN PENK PIN1 PINK1 PRKCD PRKN PSEN1 PTGS2 PTS PVALB RAB1A RESP18
REST RET RHEB RXRA S100A4 SEPTIN4 SHH SLC18A2 SLC6A3 SLC6A4 SNCA SOD1 SPP1 STIL TAAR1 TFRC TH TOR1A TOR2A UBE2E1 UCHL1 UCP2 VEGFA VPS35
